drastic
Homo sapiens, Harmonizome dataset GeneRIF Biological Term Annotations

Set type: biological term
Association: gene-biological term associations from literature-supported statements describing functions of genes
Measurement: association by literature curation

Genes (32):
BRAF, SOD1, NOS2, HLA-B, HEXA, PLK1, KEL, RFK, F2R, SOD2, RNASE1, KLF6, ATP1A2, GLRA1, FERMT3, SREBF1, BLNK, SNCB, GSTA1, AQP1, ATP1B1, KCNE4, MDM2, MARCHF1, S100B,
HTR1A, VWF, IDH1, TP53, PRKACA, TGFBI, KCNQ1
